Organism: Homo sapiens
Source: Enrichr library BioPlanet 2019
Set type: genes taking part in a curated pathway
Resource: https://tripod.nih.gov/bioplanet/

Genes (47):
ACTA1, AKT1, BDKRB2, CALM1, CALM2, CALM3, CAMK2B, CAV1, CHRM1, CHRNA1, FLT1, FLT4, GNAQ, GNB1, GNGT1, GUCY1A1, GUCY1A2, GUCY1B1, GUCY1B2, GUCY2C, GUCY2D, GUCY2EP, GUCY2F, HSP90AA1, KDR,
KNG1, NOS3, PDE2A, PDE3A, PDE3B, PDPK1, PIK3CA, PIK3R1, PLCG1, PLN, PRKACB, PRKACG, PRKAR1A, PRKAR1B, PRKAR2A, PRKAR2B, PRKG1, PRKG2, RYR2, SLC7A1, TNNI1, VEGFA

Set: Actions of nitric oxide in the heart
